Relations of Homo sapiens APOE in MSigDB transcription factor motif sets, through Pathway Commons

APOE has its expression controlled by E2F1; GATA3; HOXA4; SP1; TEAD1.